# PMC8283158-mmc2.xlsx-TCF4 NPC-Gene TCF4

Organism: Homo sapiens
Source: Enrichr library Rummagene transcription factors
Set type: gene sets mined from supplementary tables of open-access papers
Resource: https://rummagene.com/

Genes (977):
ABAT, ABCA5, ABTB3, ACACA, ACAP3, ACAT2, ACLY, ACSF2, ACTB, ACVR2A, ADAM12, ADAM19, ADAMTS10, ADAMTS3, ADAMTSL1, ADD2, ADD3, ADGRB3, ADGRG1, ADGRL1, ADGRL2, ADGRV1, ADM, AEN, AFAP1,
AFDN, AFF1, AFF3, AGAP1, AGO1, AGO3, AGRN, AGTPBP1, AHCYL2, AHSA1, AIF1L, AIP, AJUBA, AKAP12, AKAP6, ALK, ALMS1, AMOTL2, AMPH, ANK2, ANK3, ANKRD1, ANKRD6, ANO10, ANTXR1,
ANXA1, ANXA2, ANXA2P2, ANXA6, AP3B1, AP3B2, APBB2, APC, APC2, APEX1, APOBEC3B, APOBEC3D, APOBEC3F, APOBEC3G, APOBEC3H, APOE, ARF1, ARHGAP21, ARHGDIA, ARHGEF10L, ARHGEF6, ARID1B, ARID3B, ARID5B, ARMC9,
ARMCX1, ARMH4, ARNT2, ARSB, ASB1, ASCL1, ASPM, ASTN1, ATCAY, ATF3, ATF4, ATM, ATP1A1, ATP1A2, ATP1A3, ATP2B1, ATP2B4, ATP6V0B, ATP6V1E1, ATP8A1, ATP9A, ATRNL1, AUTS2, AXL, B2M,
B3GALT2, B3GAT1, B4GALNT4, BAG3, BAHCC1, BAK1, BANF1, BAX, BAZ2B, BBC3, BCAP31, BCAR1, BCL2L1, BEX3, BICD1, BIRC6, BLOC1S2, BLTP1, BMP1, BMPR2, BOK, BPTF, BRIP1, BRMS1, BRSK2,
BTBD17, BTF3, BTG2, C1QBP, C2CD5, CA14, CABIN1, CACHD1, CACNA2D1, CACNG4, CADM1, CADM2, CADPS, CALM1, CALM2, CAMK4, CAMSAP2, CAP1, CAPN5, CAV1, CAVIN1, CBFA2T2, CBX5, CCDC124, CCDC14,
CCDC88A, CCDC90B, CCN1, CCN2, CCND2, CCNG1, CCNG2, CCT2, CCT4, CCT5, CCT6A, CCT7, CD46, CD63, CDC42BPA, CDH11, CDH2, CDH20, CDH23, CDH4, CDIP1, CDK14, CDK5RAP2, CDKN1A, CDKN1C,
CDO1, CDV3, CELF2, CELF3, CELSR1, CELSR2, CEMIP, CENPE, CENPF, CEP350, CEP78, CHD3, CHD7, CIT, CLASP1, CLASP2, CLDN6, CLEC16A, CLIC1, CLIP1, CLSTN2, CMIP, CMTM3, CNN1, CNN2,
CNN3, CNR1, CNTN2, COL1A1, COL3A1, COL4A1, COL4A2, COL4A5, COL5A1, COL6A1, COL6A2, COL6A3, COLEC12, CPD, CPE, CPLANE1, CPLX2, CPNE2, CPS1, CRABP1, CRACD, CRK, CRMP1, CSPG5, CSRNP1,
CSRNP3, CSRP1, CSRP2, CSTF2, CTIF, CTNNA2, CTNND2, CUX1, CXXC4, DAAM1, DAB1, DACH1, DAD1, DAPK3, DCC, DCLK1, DCLK2, DCX, DDR2, DDX21, DENND5B, DGKB, DHCR24, DHCR7, DICER1,
DIP2C, DISP3, DKK1, DKK3, DLG5, DLK1, DLL1, DLL3, DMD, DMXL2, DNAAF9, DNAH1, DNAJA1, DNAJB2, DNER, DNM1, DOCK1, DOCK11, DOCK4, DOHH, DOK5, DPP10, DPYSL3, DRAM1, DRAXIN,
DST, DUSP14, DUSP16, DUSP3, DUSP6, DYNC1H1, DYNC2H1, DZIP3, EBF1, EBF2, EBF3, EBF4, EDN1, EDNRB, EFCC1, EFNB2, EFNB3, EGFR, EGR1, EI24, EIF1, EIF3B, EIF3D, EIF4G3, EIF5A,
EIF5AL1, ELAVL2, ELAVL4, ELOA, ELOVL6, EMID1, EMILIN2, EMP1, EN2, EP400, EPB41, EPB41L4A, EPHA2, EPHA3, EPHA7, EPHB1, EPHB2, ERBB4, ERC1, ERF, ETS1, EVL, EXOC4, EYA2, F11R,
FABP7, FADS1, FADS2, FARP1, FAT3, FBLN5, FBXO22, FDFT1, FDPS, FDXR, FGD6, FGF13, FGFBP3, FGFR2, FHOD3, FIBIN, FLRT2, FMN2, FMNL2, FN1, FNDC5, FOSL1, FOSL2, FOXP2, FRAS1,
FREM2, FRMD4A, FRY, FRYL, FSD1L, FST, FSTL1, FTL, FUT9, FYN, FZD3, GADD45A, GADD45B, GADD45G, GARNL3, GASK1B, GFRA1, GJA1, GLB1L2, GLDC, GLG1, GLI2, GLIPR1, GNAO1, GNG11,
GNG2, GNL3, GNPDA1, GORASP2, GPCPD1, GPM6A, GPRIN3, GPX1, GREB1, GREB1L, GRIP1, GRK3, GRM2, GRWD1, GSE1, GSK3B, GTPBP4, HBEGF, HDAC7, HECTD2, HECTD4, HELLS, HEPH, HERC1, HERC2,
HES5, HES6, HEXB, HEXIM1, HGSNAT, HIP1, HIPK2, HLTF, HMGCR, HMGCS1, HNRNPF, HNRNPH2, HPS6, HS3ST3B1, HSPA9, HSPB8, HUWE1, ID1, ID3, IDH1, IER2, IFFO2, IFI44L, IFT122, IGDCC3,
IGDCC4, IGF2BP3, IGFBP3, IGFBP5, IGSF3, IKBIP, INKA2, INSIG1, INSM1, INSR, IPO9, IQGAP2, IQSEC1, IRAK1, IRS1, IRS2, ITGA5, ITSN1, JAGN1, JARID2, JUN, KALRN, KAT6B, KCNA2, KCND3,
KCNH2, KCNH8, KCTD10, KEAP1, KIAA1549L, KIAA1755, KIDINS220, KIF15, KIF1A, KIF1C, KIF21A, KIF21B, KIF4A, KIF4B, KIF5C, KITLG, KLF12, KLHDC8A, KLHL24, KLHL35, KMT2C, LAMA1, LAMA2, LARGE1, LASP1,
LATS2, LDLR, LGALSL, LGI2, LGR4, LHX9, LIF, LIMA1, LIN28A, LIPG, LMNA, LMX1B, LNPEP, LPL, LRBA, LRP10, LRP2, LRRC17, LRRC59, LRRN1, LRRN2, LSAMP, LSS, LTBP1, LTBP3,
LUZP1, LY6H, LYPD6, LYPLA2, M6PR, MAFF, MAFK, MAGI3, MAMDC2, MAML3, MAN1C1, MAP2, MAP6, MAP7, MAP7D1, MAPK10, MAPK8IP3, MARCKS, MASP1, MBD5, MCC, MCFD2, MDGA1, MDM2, MED10,
MED18, MEGF6, MEGF8, MEIS1, MEIS2, METTL5, MFAP1, MIB1, MIEF1, MLC1, MLF2, MMP15, MPDZ, MPRIP, MRC2, MRFAP1, MRFAP1L1, MRPL27, MRPL49, MRPS18B, MSI2, MSMO1, MTCL1, MTR, MTSS1,
MTURN, MUL1, MVD, MYADM, MYBPC1, MYCBP2, MYL12A, MYL12B, MYL6, MYL9, MYLK, MYO10, MYO18A, MYO5A, MYT1, MYT1L, N4BP2, NAB1, NAB2, NAT14, NAV1, NAV2, NBAS, NBEA, NCALD,
NCAM1, NCAN, NCAPG2, NCKAP5, NCOA1, NCOA2, NCOR1, NCOR2, NDNF, NDRG4, NECTIN2, NEDD4L, NEDD9, NEFM, NEGR1, NELL2, NENF, NEU1, NEUROD4, NF1, NFASC, NFIA, NFIB, NGDN, NGFR,
NHLH1, NHLRC3, NIN, NKAIN1, NKAIN3, NKAIN4, NLGN1, NMNAT2, NNAT, NNT, NPAS3, NPM1, NPTX2, NR2F1, NRARP, NRAS, NRCAM, NREP, NRP1, NRXN2, NSMCE3, NTNG2, NTRK2, NUAK2, NUP210,
NUTF2, OAZ1, OBSCN, ONECUT1, ONECUT2, OPRK1, OPTN, P2RX3, PACS1, PACS2, PAG1, PAK3, PALLD, PAM, PAPPA, PARD3B, PAX6, PBX1, PBX3, PCBP4, PCDH18, PCDH19, PCLO, PCM1, PCNT,
PCSK1, PCSK2, PDE1A, PDE2A, PDGFB, PDLIM1, PDRG1, PDS5B, PEG10, PELO, PES1, PFN1, PGAM5, PGAP1, PHF21B, PHKB, PHLDA3, PI15, PIEZO2, PIGW, PIK3C2B, PIM1, PITHD1, PKD1, PLCH1,
PLEKHA6, PLK2, PLP1, PLXDC2, PLXNA1, PLXNA2, PLXNC1, PMAIP1, POLA1, POLH, POMP, POSTN, POU2F2, PPIP5K2, PPM1D, PPM1L, PPP1R14C, PPP1R15A, PPP1R17, PPP2CB, PRDM16, PRDM8, PREX2, PRKDC, PRMT8,
PRPF4, PSD3, PSMB6, PSMD12, PTCH1, PTPN13, PTPRA, PTPRD, PTPRF, PTPRG, PTPRM, PTPRN2, PTPRS, PTPRZ1, PTX3, RAB11FIP3, RAB13, RAB1A, RAB34, RAB3B, RAB3IL1, RALGAPA2, RALGPS1, RALGPS2, RAP1GAP2,
RAP2B, RCAN1, REXO4, RFX3, RGCC, RGMA, RGMB, RGS16, RGS5, RGS6, RHBDL3, RHOB, RHOBTB3, RHOC, RIMS2, RIT1, RNF144A, RNF19B, RNF213, RNF43, RNPEP, ROBO1, ROBO2, ROBO3, ROR2,
RPL13A, RPL7L1, RPRM, RPS19BP1, RPS27L, RPS6KA2, RRAGA, RRAGC, RRAS, RSL24D1, RTN3, RUFY3, RUNX1T1, S100A10, SACK1H, SAMD4A, SATB1, SCD, SCN3A, SCN8A, SCNM1, SCRT1, SCRT2, SCUBE1, SCUBE2,
SDC1, SDC2, SDE2, SDHA, SDK1, SDK2, SEMA5A, SEMA5B, SEMA6A, SEMA6D, SERPINE1, SERPINH1, SERTAD1, SESN1, SESN2, SESN3, SETBP1, SEZ6, SEZ6L2, SFRP1, SFRP4, SH3BP4, SHANK2, SHD, SHISA5,
SLC15A2, SLC16A14, SLC16A2, SLC16A9, SLC17A8, SLC1A2, SLC1A3, SLC25A25, SLC25A4, SLC2A14, SLC2A3, SLC35A4, SLC39A1, SLC39A7, SLC3A2, SLC43A2, SLC44A2, SLC48A1, SLC4A8, SLC61A1, SLC6A15, SLC6A8, SLC7A11, SLC7A8, SLIT1,
SLIT2, SMARCA2, SMCR8, SMG1, SMIM12, SMOC1, SNCAIP, SOCS3, SORCS2, SORT1, SOX11, SOX4, SOX5, SPAG9, SPARC, SPARCL1, SPHK1, SPOCK1, SPRY4, SPRYD4, SQLE, SQSTM1, SRA1, SREBF2, SRGAP1,
SRGAP2, SRGAP3, SRRM4, SSTR2, ST18, ST8SIA1, ST8SIA4, STARD4, STK39, STMN2, STX3, SURF6, SVIL, SWAP70, SYNE2, SYT1, SYT2, SYT4, SZRD1, TAF13, TAF7, TAGLN, TAGLN2, TAGLN3, TAP1,
TBC1D5, TBCD, TBCK, TCEAL9, TCF12, TCF25, TCF4, TENM2, TENM3, TENM4, TENT5B, TFAP2B, TFDP2, TFPI2, TGFB2, THBS1, THSD7A, TIA1, TIGAR, TIMP1, TIMP2, TLN2, TLX3, TMEM127, TMEM132B,
TMEM250, TMEM255A, TMTC2, TNFAIP1, TNFAIP3, TNFRSF10A, TNFRSF10B, TNFRSF10C, TNFRSF10D, TNFRSF12A, TNFRSF21, TNKS, TOP2A, TOX, TPD52, TRAF4, TRIAP1, TRIM2, TRIM36, TRIM67, TRIM71, TRIP6, TRIR, TRMT9B, TSC2,
TSPAN18, TTC28, TTC3, TTN, TTYH1, TUB, TUBB2A, UBN2, UNC13A, UNC80, UNCX, UPP1, USP34, UST, UTP3, UTRN, VASH2, VAT1L, VCAN, VCL, VDAC2, VGF, VPS13A, VPS13B, VPS13C,
VPS13D, VPS18, WDFY3, WDR27, WDR3, WDR43, WDR45B, WNT3A, WNT5A, WNT7A, WNT9A, WSCD2, XKR7, XRN1, XYLT1, YRDC, ZC2HC1A, ZEB1, ZNF248, ZNF266, ZNF536, ZNF561, ZNF562, ZNF618, ZNF638,
ZNF704, ZYX

Study: PMC8283158
